Organism: Mus musculus
Source: Alliance of Genome Resources curated wild-type expression (part 1 of 3)
Aspect: anatomical structure
Further genes annotated only to more specific terms: 1912

Genes expressed here (1175):
- Hsd3b9: (TS23, RNA in situ) PMID:21267068
- Tmem138: (TS23, RNA in situ) PMID:21267068
- Cpne4: (TS23, RNA in situ) PMID:21267068
- Amd1 (S-adenosylmethionine decarboxylase 1): (TS23, RNA in situ) PMID:21267068
- Metrn: (TS23, RNA in situ) PMID:21267068
- Zfp664: (TS23, RNA in situ) PMID:21267068
- Ak3: (TS23, RNA in situ) PMID:21267068
- Mfge8: (TS23, RNA in situ) PMID:21267068
- Rcn1: (TS23, RNA in situ) PMID:21267068
- Nmral1: (TS23, RNA in situ) PMID:21267068
- Foxb1 (forkhead box B1): (TS19, RNA in situ) PMID:20436479
- Dync2h1: (TS23, RNA in situ) PMID:21267068
- Ubl4a: (TS23, RNA in situ) PMID:21267068
- C1qtnf3: (TS23, RNA in situ) PMID:21267068
- Ttyh1: (TS23, RNA in situ) PMID:21267068
- Clu: (TS26, immunohistochemistry) PMID:35253855
- Melk: (TS23, RNA in situ) PMID:21267068
- Gli3: (TS19, RNA in situ) PMID:20436479; (TS22, RNA in situ) PMID:8387379; 2 more
- Dmrt3 (doublesex and mab-3 related transcription factor 3): (TS23, RNA in situ) PMID:21267068
- Atl2: (TS23, RNA in situ) PMID:21267068
- Tmem14c: (TS23, RNA in situ) PMID:21267068
- Cpsf4: (TS23, RNA in situ) PMID:21267068
- Nr2f1: (TS18, RNA in situ) PMID:8804707; (TS21, RNA in situ) PMID:8804707
- Prdm12: (TS20, RNA in situ) PMID:19050759
- H1f10: (TS21, immunohistochemistry) PMID:28766996
- Dusp4: (TS19, RNA in situ) PMID:20436479
- Mtap: (TS23, RNA in situ) PMID:21267068
- Tinf2: (TS23, RNA in situ) PMID:21267068
- Rfx2: (TS23, RNA in situ) PMID:21267068
- Cdin1: (TS23, RNA in situ) PMID:21267068
- Fancl: (TS23, RNA in situ) PMID:21267068
- Pbk: (TS23, RNA in situ) PMID:21267068
- Dgkb: (TS23, RNA in situ) PMID:21267068
- Ext1: (TS23, RNA in situ) PMID:21267068
- Pcna: (TS23, RNA in situ) PMID:21267068; (TS22, immunohistochemistry) PMID:14643678; 1 more
- 2310022B05Rik: (TS23, RNA in situ) PMID:21267068
- Fgf15: (TS19, RNA in situ) PMID:20436479; (TS23, RNA in situ) PMID:21267068
- Rpa1: (TS23, RNA in situ) PMID:21267068
- Sall1: (TS20, RNA in situ) PMID:11404093; (TS23, RNA in situ) PMID:21267068
- Ncam1: (TS26, immunohistochemistry) PMID:1723996
- Cdc45: (TS23, RNA in situ) PMID:21267068
- Cst3 (cystatin C): (TS23, RNA in situ) PMID:21267068
- Timm23: (TS23, RNA in situ) PMID:21267068
- Sack1d: (TS23, RNA in situ) PMID:21267068
- S1pr1 (sphingosine-1-phosphate receptor 1): (TS19, RNA in situ) PMID:12401212
- Hes6: (TS23, RNA in situ) PMID:21267068; (TS20, RNA in situ) PMID:10851137
- Jam3: (TS23, RNA in situ) PMID:21267068
- Abhd4: (TS23, RNA in situ) PMID:21267068
- Afap1l2: (TS23, RNA in situ) PMID:21267068
- Strap: (TS23, RNA in situ) PMID:21267068
- Shcbp1: (TS19, RNA in situ) PMID:20436479; (TS23, RNA in situ) PMID:21267068
- Dnmt3b: (TS23, RNA in situ) PMID:21267068
- F3: (TS23, RNA in situ) PMID:21267068
- Rpa2: (TS23, RNA in situ) PMID:21267068
- Ivns1abp: (TS23, RNA in situ) PMID:21267068
- Zfp24: (TS17, RNA in situ) PMID:18096443; (TS23, RNA in situ) PMID:18096443; 2 more
- Bin1: (TS16, RNA in situ) PMID:19633357
- Maf: (TS23, RNA in situ) PMID:21267068
- Helt: (TS23, RNA in situ) PMID:21267068
- Ap4m1: (TS26, RNA in situ) PMID:19559397; (TS24, RNA in situ) PMID:19559397; 2 more
- Rassf4: (TS23, RNA in situ) PMID:21267068
- Atad2: (TS23, RNA in situ) PMID:21267068
- Gnao1: (TS19, RNA in situ) PMID:20436479
- Tent4a (terminal nucleotidyltransferase 4A): (TS23, RNA in situ) PMID:21267068
- Drg1: (TS23, RNA in situ) PMID:21267068
- Bmpr1a: (TS19, RNA in situ) PMID:38056728
- Nos1: (TS19, RNA in situ) PMID:20436479
- Ckap2: (TS23, RNA in situ) PMID:21267068
- Uhrf1: (TS23, RNA in situ) PMID:21267068
- Akna (AT-hook transcription factor): (TS23, RNA in situ) PMID:21267068
- Rarg: (TS22, RNA in situ) PMID:21122108
- Smc2: (TS23, RNA in situ) PMID:21267068
- Plekha3 (pleckstrin homology domain containing A3): (TS23, RNA in situ) PMID:21267068
- Cenpo: (TS23, RNA in situ) PMID:21267068
- Flrt3: (TS23, RNA in situ) PMID:21267068
- Pou2f2: (TS19, RNA in situ) PMID:20436479
- Yap1: (TS18, immunohistochemistry) PMID:28879493; (TS20, immunohistochemistry) PMID:28879493
- Tnfaip8: (TS23, RNA in situ) PMID:21267068
- Cand2: (TS23, RNA in situ) PMID:21267068
- Wipi2: (TS23, RNA in situ) PMID:21267068
- Mettl16: (TS23, RNA in situ) PMID:21267068
- Cdca7l: (TS23, RNA in situ) PMID:21267068
- Hey2: (TS21, RNA in situ) PMID:21122108; (TS23, RNA in situ) PMID:21267068
- Sod1: (TS25, RNA in situ) PMID:17786570
- Pdlim4: (TS23, RNA in situ) PMID:21267068
- Thoc7: (TS23, RNA in situ) PMID:21267068
- Pold1: (TS23, RNA in situ) PMID:21267068
- Extl3 (exostosin-like glycosyltransferase 3): (TS24, RNA in situ) PMID:15246697; (TS19, RNA in situ) PMID:15246697; 2 more
- Fzd10: (TS22, RNA in situ) PMID:23863479
- Rspo1: (TS23, RNA in situ) PMID:21267068
- Tead2 (TEA domain family member 2): (TS23, RNA in situ) PMID:21267068
- Agfg2: (TS23, RNA in situ) PMID:21267068
- Noc4l: (TS23, RNA in situ) PMID:21267068
- Scrn1: (TS23, RNA in situ) PMID:21267068
- Gpr157: (TS16, immunohistochemistry) PMID:27142930
- Ect2: (TS23, RNA in situ) PMID:21267068
- Gad2: (TS19, RNA in situ) PMID:20436479
- Per1: (TS19, RNA in situ) PMID:20436479
- Ngly1: (TS23, RNA in situ) PMID:21267068
- Hspa4l: (TS23, RNA in situ) PMID:21267068
- Gpc4: (TS23, RNA in situ) PMID:21267068
- Trp53inp1: (TS19, RNA in situ) PMID:20436479
- Asxl2: (TS23, RNA in situ) PMID:21267068
- Pgam2: (TS23, RNA in situ) PMID:21267068
- Gmnn: (TS20, RNA in situ) PMID:21543332; (TS23, RNA in situ) PMID:21267068
- Cetn3: (TS23, RNA in situ) PMID:21267068
- Zeb1: (TS23, immunohistochemistry) PMID:18192284; (TS21, immunohistochemistry) PMID:14643678; 1 more
- Med6: (TS22, RNA in situ) PMID:21122108
- Nedd9: (TS23, RNA in situ) PMID:21267068
- Nxt1: (TS23, RNA in situ) PMID:21267068; (TS21, RNA in situ) PMID:16033648
- Glcci1: (TS23, RNA in situ) PMID:21267068
- Nkx6-1 (NK6 homeobox 1): (TS19, RNA in situ) PMID:20436479
- Prkaa1 (protein kinase, AMP-activated, alpha 1 catalytic subunit): (TS22, immunohistochemistry) PMID:37113766
- Ifit2 (interferon-induced protein with tetratricopeptide repeats 2): (TS23, RNA in situ) PMID:21267068
- Fam184b: (TS23, RNA in situ) PMID:21267068
- Nectin1: (TS21, immunohistochemistry) PMID:12515806
- Riox2: (TS23, RNA in situ) PMID:21267068
- Lrp5: (TS22, RNA in situ) PMID:17953485
- Ckm: (TS23, RNA in situ) PMID:21267068
- Pnrc2: (TS23, RNA in situ) PMID:21267068
- Orc6: (TS23, RNA in situ) PMID:21267068
- Racgap1: (TS20, RNA in situ) PMID:11287179; (TS23, RNA in situ) PMID:21267068
- Myo10: (TS23, RNA in situ) PMID:21267068
- Nucleolin: (TS23, RNA in situ) PMID:21122108; (TS22, RNA in situ) PMID:21122108
- Ncor2 (nuclear receptor co-repressor 2): (TS23, RNA in situ) PMID:21267068
- Arhgap5: (TS22, RNA in situ) PMID:17953485
- A2m: (TS23, RNA in situ) PMID:21267068
- Kif21a: (TS23, RNA in situ) PMID:21267068
- 1810009A15Rik: (TS23, RNA in situ) PMID:21267068
- Heatr1: (TS23, RNA in situ) PMID:21267068
- Pik3r1: (TS23, RNA in situ) PMID:21267068
- Gramd1c: (TS23, RNA in situ) PMID:21267068
- Cdk4: (TS23, RNA in situ) PMID:21267068
- Mir344b: (TS19, RNA in situ) PMID:27034842
- Oprd1: (TS23, immunohistochemistry) PMID:18783375
- Rab18: (TS22, RNA in situ) PMID:26879639
- Luzp1: (TS23, RNA in situ) PMID:21267068
- Ctbs: (TS23, RNA in situ) PMID:21267068
- C1qbp: (TS23, RNA in situ) PMID:21267068
- Mybl2: (TS23, RNA in situ) PMID:21267068
- Il1rap: (TS19, RNA in situ) PMID:20436479
- Pak3: (TS19, RNA in situ) PMID:20436479
- Chd7: (TS23, RNA in situ) PMID:21267068
- Oprm1: (TS23, immunohistochemistry) PMID:18783375
- Slit1: (TS21, RNA in situ) PMID:11830575
- Parm1: (TS19, RNA in situ) PMID:20436479
- Gins4 (GINS complex subunit 4): (TS23, RNA in situ) PMID:21267068
- Lmnb1: (TS23, RNA in situ) PMID:21267068
- Klf15: (TS23, RNA in situ) PMID:21267068
- Reep3: (TS23, RNA in situ) PMID:21267068
- Gucy1b1: (TS23, RNA in situ) PMID:21267068
- Lrrc4b: (TS17, RNA in situ) PMID:18848646
- Nfkb1: (TS23, RNA in situ) PMID:21267068
- Tagln2: (TS23, RNA in situ) PMID:21267068
- Psrc1: (TS23, RNA in situ) PMID:21267068
- C1galt1: (TS23, RNA in situ) PMID:21267068
- Vegfc: (TS23, RNA in situ) PMID:21267068
- Smc4 (structural maintenance of chromosomes 4): (TS23, RNA in situ) PMID:21267068
- Asf1a: (TS23, RNA in situ) PMID:21267068
- Ccn2: (TS23, RNA in situ) PMID:21267068
- Tsc22d1: (TS19, RNA in situ) PMID:20436479
- Gnai2: (TS23, RNA in situ) PMID:21267068
- Bub1b: (TS23, RNA in situ) PMID:21267068
- Gli1: (TS23, RNA in situ) PMID:21267068
- Dlx2: (TS26, knock-in reporter) PMID:11060228; (TS21, RNA in situ) PMID:15682394; 6 more
- Msmo1: (TS23, RNA in situ) PMID:21267068
- Smn1 (survival motor neuron 1): (TS20, RNA in situ) PMID:19642194; (TS20, immunohistochemistry) PMID:19642194
- Cpt1a (carnitine palmitoyltransferase 1a, liver): (TS23, RNA in situ) PMID:21267068
- Stat5a: (TS23, RNA in situ) PMID:21267068
- Pcca: (TS23, RNA in situ) PMID:21267068
- Chst14: (TS21, RNA in situ) PMID:18079434
- Slc23a2: (TS18, RNA in situ) PMID:27596508
- Nanp: (TS23, RNA in situ) PMID:21267068
- Tmpo: (TS22, RNA in situ) PMID:21194568
- Prox1: (TS23, RNA in situ) PMID:21267068; (TS22, immunohistochemistry) PMID:23863479; 1 more
- Gpm6b: (TS23, RNA in situ) PMID:21267068; (TS19, RNA in situ) PMID:20436479
- Robo1: (TS19, RNA in situ) PMID:20436479
- Nasp: (TS23, RNA in situ) PMID:21267068
- Gatd3a: (TS23, RNA in situ) PMID:21267068
- Msx1: (TS19, RNA in situ) PMID:20436479
- Scaf11: (TS23, RNA in situ) PMID:21267068
- Slc26a7 (solute carrier family 26, member 7): (TS23, RNA in situ) PMID:21267068
- B3galt2: (TS23, RNA in situ) PMID:21267068
- Mki67: (TS22, immunohistochemistry) PMID:23863479; (TS22, immunohistochemistry) PMID:16314515; 5 more
- H1f2: (TS23, RNA in situ) PMID:21267068
- Sbno1 (strawberry notch 1): (TS23, RNA in situ) PMID:17045962; (TS26, RNA in situ) PMID:17045962
- Hnrnph3: (TS23, RNA in situ) PMID:21267068
- Dusp16: (TS23, RNA in situ) PMID:21267068
- Echs1 (enoyl Coenzyme A hydratase, short chain, 1, mitochondrial): (TS23, RNA in situ) PMID:21267068
- Txnl4a: (TS23, RNA in situ) PMID:21267068
- Mis18bp1: (TS23, RNA in situ) PMID:21267068
- Mlc1: (TS23, RNA in situ) PMID:21267068
- Camk1d (calcium/calmodulin-dependent protein kinase ID): (TS21, RNA in situ) PMID:17056143; (TS23, RNA in situ) PMID:17056143
- Nectin3: (TS21, immunohistochemistry) PMID:12515806; (TS19, RNA in situ) PMID:20436479
- Cdh6: (TS17, immunohistochemistry) PMID:11171339; (TS19, immunohistochemistry) PMID:11171339
- Atp11a: (TS23, RNA in situ) PMID:21267068
- Erbb2: (TS19, RNA in situ) PMID:20436479
- Tsr3: (TS19, RNA in situ) PMID:20436479
- Fgf13: (TS22, RNA in situ) PMID:16123981
- Lin9: (TS23, RNA in situ) PMID:21267068
- H2ac25: (TS19, RNA in situ) PMID:20436479
- Tmem64: (TS23, RNA in situ) PMID:21267068
- Tubg2: (TS23, RNA in situ) PMID:21267068
- Kitl: (TS21, RNA in situ) PMID:1811937; (TS23, RNA in situ) PMID:21267068
- Mmd2: (TS23, RNA in situ) PMID:21267068
- Timm8b (translocase of inner mitochondrial membrane 8B): (TS23, RNA in situ) PMID:21267068
- Lcor: (TS19, RNA in situ) PMID:20436479
- Psat1 (phosphoserine aminotransferase 1): (TS23, RNA in situ) PMID:21267068
- Hipk2: (TS24, RNA in situ) PMID:11798164
- Cchcr1: (TS23, RNA in situ) PMID:21267068
- Nol3: (TS19, RNA in situ) PMID:20436479
- Slc7a11: (TS23, RNA in situ) PMID:21267068
- Trerf1: (TS22, RNA in situ) PMID:21122108
- Rnf180: (TS23, RNA in situ) PMID:21267068; (TS23, RNA in situ) PMID:18363970; 2 more
- Qki: (TS23, RNA in situ) PMID:21267068
- Ltbp3: (TS22, RNA in situ) PMID:25669657; (TS19, RNA in situ) PMID:20436479
- Ypel2: (TS19, RNA in situ) PMID:20436479
- Pgcka1 (PDCD10 and GCKIII kinases associated 1): (TS23, RNA in situ) PMID:21267068
- Hey1: (TS23, RNA in situ) PMID:21267068; (TS23, RNA in situ) PMID:10403790
- Slco1a6: (TS23, RNA in situ) PMID:21267068
- Ago1: (TS23, RNA in situ) PMID:21267068
- D16Ertd472e: (TS23, RNA in situ) PMID:21267068
- Slc17a6: (TS19, RNA in situ) PMID:20436479
- Cdt1 (chromatin licensing and DNA replication factor 1): (TS23, RNA in situ) PMID:21267068
- Ak2 (adenylate kinase 2): (TS23, RNA in situ) PMID:21267068
- Mesd (mesoderm development LRP chaperone): (TS23, RNA in situ) PMID:21267068
- Avp: (TS19, RNA in situ) PMID:20436479
- H2ac19: (TS23, RNA in situ) PMID:21267068
- Elmo1 (engulfment and cell motility 1): (TS25, RNA in situ) PMID:31521773
- Ckb: (TS23, RNA in situ) PMID:21267068
- Slc12a6: (TS23, RNA in situ) PMID:21267068
- Ctbp2: (TS23, RNA in situ) PMID:21267068
- Foxd1: (TS19, RNA in situ) PMID:20436479
- Zbtb20: (TS21, RNA in situ) PMID:27798109
- Hes1: (TS16, immunohistochemistry) PMID:38772376; (TS21, RNA in situ) PMID:30201687; 5 more
- Il17rd: (TS23, RNA in situ) PMID:21267068
- Ano1: (TS23, RNA in situ) PMID:21267068
- Nin: (TS23, RNA in situ) PMID:21267068
- Cds2: (TS25, RNA in situ) PMID:9889000
- Bptf: (TS23, RNA in situ) PMID:21267068
- Abcd2: (TS23, RNA in situ) PMID:21267068
- Ntrk3: (TS25, RNA in situ) PMID:8223273; (TS19, RNA in situ) PMID:20436479
- Ptch1: (TS23, RNA in situ) PMID:21267068; (TS21, RNA in situ) PMID:27798109
- Med25: (TS23, RNA in situ) PMID:21267068
- Kifc1: (TS23, RNA in situ) PMID:21267068
- Nell2: (TS23, RNA in situ) PMID:21267068
- Nde1: (TS23, RNA in situ) PMID:21267068
- Nr2f2: (TS23, RNA in situ) PMID:21267068; (TS18, RNA in situ) PMID:8804707
- Dimt1 (DIM1 rRNA methyltransferase and ribosome maturation factor): (TS23, RNA in situ) PMID:21267068
- Fastkd5: (TS23, RNA in situ) PMID:21267068
- Ralgapa1: (TS19, RNA in situ) PMID:12200424
- Rrm2: (TS23, RNA in situ) PMID:21267068
- Fgfr1: (TS19, RNA in situ) PMID:38056728; (TS19, RNA in situ) PMID:20436479
- Suv39h1: (TS23, RNA in situ) PMID:21122108; (TS22, RNA in situ) PMID:21122108
- Pitrm1: (TS23, RNA in situ) PMID:21267068
- Creb5: (TS23, RNA in situ) PMID:21267068
- Rbl1: (TS21, RNA in situ) PMID:9150384
- Mpped2: (TS23, RNA in situ) PMID:21267068
- Sipa1l1: (TS19, RNA in situ) PMID:20436479
- Zfp516: (TS23, RNA in situ) PMID:21267068
- Dlx5: (TS18, RNA in situ) PMID:10516593; (TS18, immunohistochemistry) PMID:10516593; 1 more
- Trip13: (TS23, RNA in situ) PMID:21267068
- Rpl35a: (TS23, RNA in situ) PMID:21267068
- Zfp451: (TS23, RNA in situ) PMID:21267068
- Mycn: (TS23, RNA in situ) PMID:21267068
- Tmem47: (TS23, RNA in situ) PMID:21267068
- 2900092D14Rik: (TS23, RNA in situ) PMID:21267068
- Stk40: (TS23, RNA in situ) PMID:15893606
- Gsap: (TS23, RNA in situ) PMID:21267068
- Dscaml1 (DS cell adhesion molecule like 1): (TS19, RNA in situ) PMID:12051741
- Gm5648: (TS23, RNA in situ) PMID:21267068
- Ckap2l: (TS17, immunohistochemistry) PMID:24260314; (TS21, RNA in situ) PMID:24260314; 1 more
- Tars1: (TS23, RNA in situ) PMID:21267068
- Chek2: (TS23, RNA in situ) PMID:21267068
- Ephb1: (TS23, RNA in situ) PMID:21267068
- Slc35f1: (TS23, RNA in situ) PMID:21267068
- Id1: (TS22, RNA in situ) PMID:8989524
- Alx4: (TS22, RNA in situ) PMID:21122108
- Cdh22: (TS24, RNA in situ) PMID:20723620
- Axin2: (TS22, RNA in situ) PMID:23863479
- Ssbp1 (single-stranded DNA binding protein 1): (TS23, RNA in situ) PMID:21267068
- Zfp219: (TS23, RNA in situ) PMID:21267068
- Flnb (filamin, beta): (TS23, RNA in situ) PMID:21267068
- Aldoc: (TS23, RNA in situ) PMID:21267068
- Clspn: (TS23, RNA in situ) PMID:21267068
- Sdk2: (TS23, RNA in situ) PMID:21267068
- Sox8: (TS23, RNA in situ) PMID:21267068
- Myh10: (TS22, RNA in situ) PMID:21122108
- Spred1: (TS19, RNA in situ) PMID:20047999
- Ska2: (TS23, RNA in situ) PMID:21267068
- Tia1: (TS24, RNA in situ) PMID:8759725
- Kat2a: (TS23, RNA in situ) PMID:21267068
- Gjc1: (TS23, RNA in situ) PMID:21267068
- Wnt7a: (TS19, RNA in situ) PMID:20436479; (TS20, RNA in situ) PMID:10607827
- Hadh: (TS23, RNA in situ) PMID:21267068
- Mid1: (TS20, RNA in situ) PMID:9467009; (TS23, RNA in situ) PMID:21267068; 1 more
- Brca2: (TS23, RNA in situ) PMID:21267068
- Col22a1: (TS19, RNA in situ) PMID:20436479
- Tcf19: (TS19, RNA in situ) PMID:20436479
- Psmc3ip: (TS23, RNA in situ) PMID:21267068
- Bora: (TS23, RNA in situ) PMID:21267068
- Rorb: (TS19, RNA in situ) PMID:20436479; (TS23, RNA in situ) PMID:21267068
- Pla2g5: (TS23, RNA in situ) PMID:21267068
- H2ax: (TS23, RNA in situ) PMID:21267068
- Pkmyt1: (TS23, RNA in situ) PMID:21267068
- Nkx2-2: (TS19, RNA in situ) PMID:20436479
- Lrfn1: (TS17, RNA in situ) PMID:18848646
- Aatf: (TS23, RNA in situ) PMID:21267068
- Haus3: (TS23, RNA in situ) PMID:21267068
- Trip4: (TS23, RNA in situ) PMID:21267068
- Slc16a14 (solute carrier family 16 (monocarboxylic acid transporters), member 14): (TS23, RNA in situ) PMID:21267068
- Hmga1: (TS23, RNA in situ) PMID:21267068
- Tyms: (TS23, RNA in situ) PMID:21267068
- Prkaa2: (TS22, immunohistochemistry) PMID:37113766
- Eed: (TS23, RNA in situ) PMID:21267068
- Pdk1: (TS23, RNA in situ) PMID:21267068
- Gtf3c2: (TS23, RNA in situ) PMID:21267068
- Ppat: (TS23, RNA in situ) PMID:21267068
- Epha7: (TS20, immunohistochemistry) PMID:10640695
- Zfp637: (TS23, RNA in situ) PMID:21267068
- Cenph: (TS23, RNA in situ) PMID:21267068
- Stag2: (TS23, RNA in situ) PMID:21267068
- Pclaf: (TS19, RNA in situ) PMID:16815099; (TS23, RNA in situ) PMID:21267068
- Rlbp1: (TS23, RNA in situ) PMID:21267068
- Six3: (TS23, RNA in situ) PMID:21267068
- Efnb2: (TS22, immunohistochemistry) PMID:11306625; (TS23, RNA in situ) PMID:21267068
- Phc2: (TS19, RNA in situ) PMID:15580621
- Crocc: (TS23, RNA in situ) PMID:21267068
- Hes5: (TS21, RNA in situ) PMID:30201687; (TS23, RNA in situ) PMID:30201687; 3 more
- Fermt2: (TS23, RNA in situ) PMID:21267068
- Tex30: (TS23, RNA in situ) PMID:21267068
- Arl6ip6: (TS23, RNA in situ) PMID:21267068
- Atf5: (TS23, RNA in situ) PMID:21267068
- Pfas: (TS23, RNA in situ) PMID:21267068
- Myo1b: (TS23, RNA in situ) PMID:21267068
- Ltbp1: (TS19, RNA in situ) PMID:20436479
- Spc25: (TS23, RNA in situ) PMID:21267068; (TS19, RNA in situ) PMID:20436479
- Zscan29: (TS23, RNA in situ) PMID:21267068
- Numb (NUMB endocytic adaptor protein): (TS18, immunohistochemistry) PMID:12361975
- Sp8 (trans-acting transcription factor 8): (TS21, RNA in situ) PMID:17509151; (TS19, RNA in situ) PMID:17509151; 1 more
- Mir17: (TS23, RNA in situ) PMID:21267068
- Thbs1: (TS19, RNA in situ) PMID:20436479
- Fst (follistatin): (TS19, RNA in situ) PMID:20436479
- Rnf8: (TS23, RNA in situ) PMID:21267068
- Pde1b (phosphodiesterase 1B, Ca2+-calmodulin dependent): (TS23, RNA in situ) PMID:21267068
- Srsf6: (TS23, RNA in situ) PMID:21267068
- Pafah1b2: (TS22, RNA in situ) PMID:22522921
- Rcor1: (TS23, RNA in situ) PMID:21122108; (TS21, RNA in situ) PMID:21122108; 1 more
- Cd1d2: (TS23, RNA in situ) PMID:21267068
- Kif23 (kinesin family member 23): (TS23, RNA in situ) PMID:21267068
- Tacc1 (transforming, acidic coiled-coil containing protein 1): (TS16, immunohistochemistry) PMID:16496324
- Dlx6os1 (distal-less homeobox 6, opposite strand 1): (TS19, RNA in situ) PMID:20436479
- Med8: (TS22, RNA in situ) PMID:21122108
- Hnrnpa0: (TS21, RNA in situ) PMID:16033648
- Etfa: (TS23, RNA in situ) PMID:21267068
- Kif2c: (TS23, RNA in situ) PMID:21267068
- Ipmk: (TS22, RNA in situ) PMID:21122108
- Nova1: (TS19, RNA in situ) PMID:20436479
- Phf19: (TS23, RNA in situ) PMID:21267068
- Slc5a3: (TS23, RNA in situ) PMID:21267068
- Nkx6-2: (TS19, RNA in situ) PMID:20436479; (TS22, immunohistochemistry) PMID:14627641
- Rlig1: (TS23, RNA in situ) PMID:21267068
- G2e3: (TS19, RNA in situ) PMID:20436479
- Pot1a: (TS23, RNA in situ) PMID:21267068
- Pea15b-ps: (TS23, RNA in situ) PMID:21267068
- Per2: (TS23, RNA in situ) PMID:21267068
- Sema6a: (TS23, RNA in situ) PMID:21267068; (TS19, RNA in situ) PMID:20436479; 1 more
- Hmga1b: (TS23, RNA in situ) PMID:21267068
- Foxd2: (TS21, RNA in situ) PMID:21122108
- Vit: (TS23, RNA in situ) PMID:21267068
- Sox14: (TS19, RNA in situ) PMID:20436479
- Nap1l1 (nucleosome assembly protein 1-like 1): (TS19, RNA in situ) PMID:20436479
- Mrpl28: (TS23, RNA in situ) PMID:21267068
- Phlpp1: (TS23, RNA in situ) PMID:21267068
- Atad5 (ATPase family, AAA domain containing 5): (TS23, RNA in situ) PMID:21267068
- Sox9: (TS23, RNA in situ) PMID:21267068
- Eva1c: (TS23, RNA in situ) PMID:21267068
- Pitx2: (TS19, RNA in situ) PMID:20436479
- Slc16a1: (TS23, RNA in situ) PMID:21267068
- Bmper: (TS19, RNA in situ) PMID:20436479
- Fance (Fanconi anemia, complementation group E): (TS23, RNA in situ) PMID:21267068
- Mir16-2: (TS23, RNA in situ) PMID:21267068
- Casp6: (TS23, RNA in situ) PMID:21267068
- Wwtr1: (TS23, RNA in situ) PMID:21267068
- Shc3: (TS23, RNA in situ) PMID:21267068
- Mid1ip1: (TS22, RNA in situ) PMID:15070402
- Foxg1 (forkhead box G1): (TS19, RNA in situ) PMID:20436479
- Actl6a: (TS23, RNA in situ) PMID:21267068
- Tfap4: (TS22, RNA in situ) PMID:21122108; (TS21, RNA in situ) PMID:21122108

Structure: telencephalon ventricular layer
Identifier: EMAPA:16913
Parent terms: is a forebrain ventricular layer; is a future forebrain ventricular layer; part of telencephalon lateral wall; part of telencephalon
Child terms with annotated genes: cerebral cortex ventricular layer (2597); olfactory cortex ventricular layer (378); temporal lobe ventricular layer (2); hippocampus ventricular layer (30)
